Organism: Mus musculus
Source: Gene Ontology annotations
Aspect: biological process
Evidence codes: IBA biological aspect of ancestor; IDA direct assay; IEA electronic annotation; IMP mutant phenotype; ISO sequence orthology; ISS sequence or structural similarity

Genes annotated directly (14):
- Arhgef2 (Rho/Rac guanine nucleotide exchange factor 2): acts upstream of or within, IDA PMID:15996550 | involved in, IBA
- Myo9b (myosin IXb): involved in, ISS; ISO
- Synpo2 (synaptopodin 2): involved in, ISO
- Cdh2 (cadherin 2): involved in, ISO
- Pkp4 (plakophilin 4): involved in, ISS; IEA; ISO
- Flot1 (flotillin 1): acts upstream of or within, IMP PMID:19458231
- Kank1 (KN motif and ankyrin repeat domains 1): involved in, IEA; ISO
- Bcr (BCR activator of RhoGEF and GTPase): involved in, ISS; IBA; IEA; ISO
- Arhgdia (Rho GDP dissociation inhibitor alpha): involved in, IEA; ISO
- Eps8l1 (EPS8 signaling adaptor L1): involved in, IBA; ISO
- Ophn1 (oligophrenin 1): involved in, IEA; ISO
- Kank2 (KN motif and ankyrin repeat domains 2): involved in, IMP PMID:25961457; IEA; ISO
- Eps8l2 (EPS8-like 2): involved in, IBA; IEA; ISO
- Arhgdib (Rho, GDP dissociation inhibitor beta): involved in, ISS; IEA; ISO

Genes annotated directly: involved in, IBA (14):
- Dock11 (dedicator of cytokinesis 11)
- Dock10 (dedicator of cytokinesis 10)
- Arhgef28 (Rho guanine nucleotide exchange factor 28)
- Eps8l3 (EPS8-like 3)
- Eps8 (EGFR pathway substrate 8)
- Arhgef18 (Rho/Rac guanine nucleotide exchange factor 18)
- Dock7 (dedicator of cytokinesis 7)
- Dock6 (dedicator of cytokinesis 6)
- Dock8 (dedicator of cytokinesis 8)
- Stard8 (StAR related lipid transfer domain containing 8)
- Dock9 (dedicator of cytokinesis 9)
- Stard13 (StAR related lipid transfer domain containing 13)
- Abr (active BCR-related gene)
- Dlc1 (deleted in liver cancer 1)

Genes annotated directly: involved in, IEA (5):
1700006A11Rik, Arhgap20, Cdc42se1, Cdc42se2, Tagap

Further genes annotated to more specific terms (68):
Abca1, Abl1, Abl2, Abra, Adgrg1, Adra1a, Adra1b, Akap13, Apoa1, Apoc3, Apoe, Arap3, Arhgap30, Arhgap35, Arhgap42, Arhgef10, Arhgef15, Arhgef16, Arhgef3, Arhgef5, Arrb1, Bcl6, Ccdc125, Ccl19, Ccr7,
Chordc1, Col3a1, Csnk1a1, Cul3, Erbb2, F11r, F2r, F2rl1, Fermt2, Flcn, Fxr1, Gpr4, Gpr55, Heg1, Itga3, Itgb1, Kctd10, Kctd13, Lpar1, Lpar2, Mcf2l, Met, Myoc, Net1, Ngfr,
Nrp1, Pdgfrb, Plxnb1, Prag1, Ralbp1, Rasip1, Ripor1, Ripor2, Rit2, Robo1, Rtn4r, Scai, Sema4d, Stmn1, Synpo2l, Tax1bp3, Tnfaip1, Tns3

GO term: regulation of Rho protein signal transduction
Any process that modulates the frequency, rate or extent of Rho protein signal transduction.
Identifier: GO:0035023
Parent terms: is a regulation of small GTPase mediated signal transduction
Regulates: regulates Rho protein signal transduction
Child terms with annotated genes: regulation of Cdc42 protein signal transduction (12); negative regulation of Rho protein signal transduction (28); positive regulation of Rho protein signal transduction (31)
